Ovol2 (ovo like zinc finger 2)
Mus musculus, TFLink, small- and large-scale evidence

Targets (564):
Vps53, Gan, Dis3, Stag1, Ciao2a, Cops8, Setd3, Hnrnpdl, Plec, AI987944, Tcaim, Ireb2, Rbm14, Ube2f, Gamt, Arhgap22, Tmem184c, Mzt2, Ikbip, Prelp, Skp1, Fads1, Aldh6a1, Elp4, A730061H03Rik,
Ado, Dnaaf1, Scp2, Prkar1a, Tceanc, Nop58, Cdh24, Tpp2, Lix1l, Diablo, Nfya, Apeh, Mlph, Naa38, Gchfr, Rps6kl1, Pias4, Gtpbp3, Amotl1, Slc7a6, Iftap, Spc24, Oard1, Snai2, Zfp787,
Adnp, Tbp, Lrrc28, Pdzd8, Zdhhc4, Pcyt2, Prkacb, 4930503L19Rik, Scoc, Apaf1, Ovol1, Atg4a, Dhrs1, Elf2, Gm37240, Git2, Myl4, Cox5a, Zfp395, H3c1, Rfx2, Kctd7, Srebf2, Tctn3, Setd1a,
Ap1m1, Enoph1, Pate2, Cep135, Asf1b, Arfgap3, Fhip1b, 2700049A03Rik, Inka1, Ankib1, Rbm43, Fem1c, Ftl1, Epop, Mmachc, Rnf10, Acot2, Zfp1, Tmem216, Cyth2, Stard6, Hip1, Cstf1, Phf3, Specc1,
Tecpr1, Cdh2, Tmem143, Med26, Ugdh, Snrpa1, Crb3, Zmym3, Lzts3, Fancd2, Ipo9, Tnrc6b, Ankrd1, Abca8b, Nat8f1, Cenpc1, Taf1b, Ttbk2, Ints6l, Cdan1, Fam216a, Dtwd2, Suox, Sowahc, Tmem266,
Ovol2, Gm10644, Surf6, Mri1, Rap2a, Isg20, Tesk2, Duox2, Bad, Trim35, Gm21992, Lratd2, Capn7, Pnrc1, Zcchc24, Rdh11, Gpr19, Skap2, Qki, Tmem230, Mrps24, Lats1, Mapk8ip2, Ca9, Rasa4,
Tlcd3a, Wdcp, Kansl2, Calm2, Azin1, Grk4, Vrk3, Smg9, Zfp956, Timm9, Xbp1, Nkrf, Smim19, Capns1, Vps35l, Sdccag8, Zkscan8, Zfp346, Npc2, Gfpt1, Slc16a1, Ppp1r35, Ndufa6, Pwp2, Hirip3,
Fkbp14, Prmt6, Zfp608, Emp3, Parp11, Prn, Zfp784, Duoxa2, Cfl1, Mysm1, Chek1, Zkscan5, Zfp128, Glt28d2, Kmt2a, Wbp2, Cycs, Sox11, Ggt7, Rassf3, Ppp6r3, Marchf6, Snx17, Slc25a19, Ankrd28,
Pcyox1l, Cyp20a1, Rgs12, Zfp473, Tmem126a, Slc38a2, Commd4, Zc3h6, Abitram, Fndc3a, Ppat, Pgp, Gmfb, Katnal1, Dcaf7, Hmgb1, Ppme1, Gmpr2, Mtmr2, Sfpq, Trim47, Ppp4r3b, Gss, Itprip, Lrig3,
Sf1, Usp42, Zbtb20, Ccdc88a, Abcg2, Arl4d, Vcf1, Mtf1, Cracr2b, Ubn2, C2cd3, Pih1d1, Gm9949, Uhrf2, Wbp11, Golim4, St3gal4, Pigv, Dusp10, Mtmr3, Akt2, Entpd1, Syngr4, Focad, Ptprs,
Cdc27, Dmwd, Rdh1, Cyb561, Mphosph9, Zbed3, Cmbl, Smyd5, Stt3a, Ddx31, Samd14, Psat1, Rptor, Idh1, H2ac10, Ccng1, Hccs, Mex3b, Tmbim6, Anxa6, Mapk1ip1l, Psen2, Cep85, Krit1, Spred1,
P4ha1, Vim, Pik3ip1, Prpf19, Snapc2, Zfp689, H4c1, Bbs10, Cbr2, Emb, Fxyd2, Tdrkh, Tyms, Galnt2, Gk5, Myh14, Cdk12, Cdc42bpa, Slc30a5, Pus10, Phf1, Gm14137, Opn3, Atrip, Gm26920,
Snrpb, 9530068E07Rik, Zfp959, Adrb2, Coa5, Mul1, Dcaf6, Evi5, Rgs20, Nusap1, Fdxr, R3hdm1, Zfp566, Mapre2, Tmem258, Zfp866, Nom1, Fbxl12, Eloa, Hdgfl2, Fam72a, Atf1, Pwwp2a, Enpp4, Xkr8,
Zcchc8, Raver1, Paxbp1, Sod2, Lrrc8a, Adh5, Snai1, Wnk1, Ppm1g, Rdh16f1, Tmem218, Plekhj1, Penk, Cct4, Ypel3, Pogz, Paics, Camta1, Slc12a9, Tspyl1, Gpn3, Stk16, Tollip, Pknox1, Emc3,
Mtnap1, Trappc3, Angptl2, Slc35a1, Adgrl1, Calm1, Ggct, Rbm38, Hyls1, Ppp1r12c, Tgfbr2, Eif2b4, Slc71a2, Ep400, Gpr137, Armc9, Matr3, Prnp, Lrrfip2, Snx32, Pip4k2a, Aifm1, Smcr8, Ccdc163, Acadl,
Chmp1a, Mrpl18, Fhl4, Snx1, Ormdl2, Rbm15, Jmjd1c, Cfap97, Egln2, Wdr35, Fto, Loxl4, Ccdc28a, Hjurp, Ifnar2, Ttc7, 1700056E22Rik, Ino80e, Engase, Ppp1r3f, Aurka, Abt1, Slc25a26, Mageb3, Nop14,
Impa1, Ndufaf1, Tmem74, Erc1, St3gal2, Cdc42, Dut, Wdr7, Fhod1, Slx4, Tprkb, Dcaf11, Cldn3, Zfp865, Plk2, Mrpl13, Pakap, Tuba1b, Fermt1, Zfp382, Cox5b-ps, Rpa3, Necap1, Las1l, Hsdl1,
Pltp, Rpgrip1l, Pde4dip, Zfp667, Snap23, Sacs, Syvn1, Il6, Erp44, Calm3, Fen1, Bag4, Cybc1, Pip4p1, Ywhah, Flywch1, Mrpl50, Tnc, Asb1, Rad51b, Gne, Ccnk, Cirsr, Wrap73, Arhgap35,
Sec62, Fbxl17, Kpnb1, Plekho1, Unc50, Wdr62, Atp10a, Irf1, Zfp568, Spg7, Ube2s, Gcc2, Bivm, Zmat1, Yars2, Tm4sf1, Tcp1, Dnajc4, Srgap2, Tmem263, Cbll1, Trim11, Atp13a1, Yy1, Mpc2,
Ap4m1, Gclm, Rpl41, Espn, Zhx2, Rnd1, Cep20, Mtbp, Large1, Cep170, Ahdc1, Zbtb41, Fut8, Aldh16a1, Arl6ip5, Top3a, S100a6, Gpr108, Sgms2, Spdya, Mturn, Ubl5, Mesd, Rmnd5a, Tacc3,
Lin52, Coq7, Helz, Rpl10, Ctnnbl1, Pspc1, Lsm1, Mettl5, Ric8b, Mix23, Slc29a1, Zranb3, Plekhh2, Gjc1, Lgals8, P3h1, Ankfy1, B9d2, Tiprl, Mcm7, Inpp4a, Nedd8, Ube2z, Fth1, Nfatc2,
Cyb5d1, Tmem67, Micos10, Urod, Cox5b, Dtymk, Fam161a, Fut10, Hexd, Glb1l, Aldh18a1, Slc9a5, Ankrd26, Cactin, Dgkz, Oip5, Rnf44, Nol8, Nup205, Tes, Rassf1, Cenpp, Ate1, Tmem208, Reps1,
Usp10, Phip, Sh2b3, Zfyve26, Akr1b1, Sucla2, Mtr, Dtx4, Sf3b1, Msn, Cdkl5, Ctdspl2, Eny2, Ubb
